Organism: Schizosaccharomyces pombe
Source: Gene Ontology annotations
Aspect: molecular function
Evidence codes: IEA electronic annotation

Genes annotated directly (1):
- naa10 (NatA N-acetyltransferase complex catalytic subunit Naa10): enables, IEA

GO term: protein-N-terminal-alanine acetyltransferase activity
Catalysis of the reaction: acetyl-CoA + N-terminal L-alanyl-[protein] = CoA + H+ + N-terminal N(alpha)-acetyl-L-alanyl-[protein].
Identifier: GO:0008999
Synonyms: peptide-alanine-alpha-N-acetyltransferase activity
Parent terms: is a protein-N-terminal amino-acid acetyltransferase activity
